regulation of actin nucleation
Mus musculus, Gene Ontology annotations

Any process that modulates the frequency, rate or extent of actin nucleation, the initial step in the formation of an actin filament in which actin monomers combine to form a new filament.

Identifier: GO:0051125
Parent terms: is a regulation of actin filament organization
Regulates: regulates actin nucleation
Child terms with annotated genes: regulation of Arp2/3 complex-mediated actin nucleation (29); negative regulation of actin nucleation (9); positive regulation of actin nucleation (14)
Aspect: biological process
Evidence codes: IBA biological aspect of ancestor; IEA electronic annotation; IMP mutant phenotype; ISO sequence orthology; ISS sequence or structural similarity

Genes annotated directly (2):
- Washc5 (WASH complex subunit 5): acts upstream of or within, IMP (occurs in melanocyte) PMID:27390154 | involved in, IBA
- Vil1 (villin 1): involved in, ISS; IEA; ISO

Further genes annotated to more specific terms (36):
Abi2, Washc1, Fchsd2, Pick1, Arpin, Wasf1, Washc4, Ctnna2, Dnai3, Whamm, Washc2, Gsn, Carmil2, Scin, Washc3, Rnh1, Arf1, Arfip2, Ap1ar, Carmil1, Brk1, Hip1r, Gmfb, Cyfip1, Carmil3,
Coro1a, Magel2, Nckap1, Wasf3, Gmfg, Coro1b, Arfip1, Lrrc78, Fmn1, Wasf2, Trim27
